PMC2784255 F1
Homo sapiens, Enrichr library PFOCR Pathways 2023

Study: PMC2784255
Set type: genes read from a pathway figure of a published paper
Resource: https://pfocr.wikipathways.org/

Genes (9):
- PCBD1 (pterin-4 alpha-carbinolamine dehydratase 1)
- TH (tyrosine hydroxylase)
- PAH (phenylalanine hydroxylase)
- SPR (sepiapterin reductase)
- GCHFR (GTP cyclohydrolase I feedback regulator)
- QDPR (quinoid dihydropteridine reductase)
- PTS (6-pyruvoyltetrahydropterin synthase)
- GCH1 (GTP cyclohydrolase 1)
- CIT (citron rho-interacting serine/threonine kinase)
